# Autoimmune Myocarditis

Organism: Homo sapiens
Source: Harmonizome dataset DisGeNET Gene-Disease Associations
Set type: disease
Association: gene-disease associations curated from genetic association studies
Measurement: genetic association by data aggregation from genome-wide association and other genetic association studies

Genes (60):
- IL10 (interleukin 10)
- PRKCA (protein kinase C alpha)
- CORT (cortistatin)
- EPO (erythropoietin)
- ADIPOQ (adiponectin, C1Q and collagen domain containing)
- TNFRSF12A (TNF receptor superfamily member 12A)
- SMUG1 (single-strand-selective monofunctional uracil-DNA glycosylase 1)
- CXCR5 (C-X-C motif chemokine receptor 5)
- PRRT2 (proline rich transmembrane protein 2)
- STAT4 (signal transducer and activator of transcription 4)
- HLA-DQA1 (major histocompatibility complex, class II, DQ alpha 1)
- NLRP3 (NLR family pyrin domain containing 3)
- ITGAL (integrin subunit alpha L)
- CD274 (CD274 molecule)
- NOS2 (nitric oxide synthase 2)
- AR (androgen receptor)
- CCL2 (C-C motif chemokine ligand 2)
- PIK3CB (phosphatidylinositol-4,5-bisphosphate 3-kinase catalytic subunit beta)
- TLR4 (toll like receptor 4)
- TXN (thioredoxin)
- PIK3CG (phosphatidylinositol-4,5-bisphosphate 3-kinase catalytic subunit gamma)
- NPPB (natriuretic peptide B)
- IL6 (interleukin 6)
- IL2RA (interleukin 2 receptor subunit alpha)
- CSF1 (colony stimulating factor 1)
- STS (steroid sulfatase)
- LCN2 (lipocalin 2)
- ISG20 (interferon stimulated exonuclease gene 20)
- TSPO (translocator protein)
- CEBPB (CCAAT enhancer binding protein beta)
- TLR9 (toll like receptor 9)
- PPARA (peroxisome proliferator activated receptor alpha)
- ITGAM (integrin subunit alpha M)
- PRKCB (protein kinase C beta)
- CCR2 (C-C motif chemokine receptor 2)
- CCN1 (cellular communication network factor 1)
- PDCD1 (programmed cell death 1)
- ICOS (inducible T cell costimulator)
- ICOSLG (inducible T cell costimulator ligand)
- ANPEP (alanyl aminopeptidase, membrane)
- CXCL13 (C-X-C motif chemokine ligand 13)
- ADRB1 (adrenoceptor beta 1)
- CTLA4 (cytotoxic T-lymphocyte associated protein 4)
- MMP9 (matrix metallopeptidase 9)
- VIP (vasoactive intestinal peptide)
- MMP2 (matrix metallopeptidase 2)
- IL2 (interleukin 2)
- STAT3 (signal transducer and activator of transcription 3)
- FGL2 (fibrinogen like 2)
- NT5C2 (5'-nucleotidase, cytosolic II)
- ITGB2 (integrin subunit beta 2)
- LGALS3 (galectin 3)
- AGT (angiotensinogen)
- TNNI3 (troponin I3, cardiac type)
- PIK3CA (phosphatidylinositol-4,5-bisphosphate 3-kinase catalytic subunit alpha)
- MAPK14 (mitogen-activated protein kinase 14)
- PIK3CD (phosphatidylinositol-4,5-bisphosphate 3-kinase catalytic subunit delta)
- PYCARD (PYD and CARD domain containing)
- CD69 (CD69 molecule)
- IFNG (interferon gamma)

Link: https://www.disgenet.org/browser/0/1/0/C1608389
